# presynaptic modulation of chemical synaptic transmission (GO:0099171)

Organism: Homo sapiens
Source: miEAA, GO Annotations indirect mature

microRNAs (68):
hsa-let-7a-3p, hsa-let-7b-3p, hsa-let-7f-1-3p, hsa-let-7f-2-3p, hsa-miR-1185-1-3p, hsa-miR-1185-2-3p, hsa-miR-1246, hsa-miR-1277-5p, hsa-miR-129-1-3p, hsa-miR-1297, hsa-miR-155-5p, hsa-miR-15a-5p, hsa-miR-15b-5p, hsa-miR-16-5p, hsa-miR-182-5p, hsa-miR-183-5p, hsa-miR-190a-3p, hsa-miR-1910-5p, hsa-miR-195-5p, hsa-miR-199a-5p, hsa-miR-203a-3p, hsa-miR-224-5p, hsa-miR-26a-1-3p, hsa-miR-26a-5p, hsa-miR-26b-5p,
hsa-miR-27a-3p, hsa-miR-29a-3p, hsa-miR-29a-5p, hsa-miR-29b-3p, hsa-miR-3065-3p, hsa-miR-33a-3p, hsa-miR-346, hsa-miR-3606-3p, hsa-miR-369-3p, hsa-miR-374a-5p, hsa-miR-374b-5p, hsa-miR-377-3p, hsa-miR-383-3p, hsa-miR-409-3p, hsa-miR-409-5p, hsa-miR-410-3p, hsa-miR-425-5p, hsa-miR-4465, hsa-miR-4643, hsa-miR-4789-5p, hsa-miR-501-5p, hsa-miR-5011-5p, hsa-miR-513a-3p, hsa-miR-513c-3p, hsa-miR-548c-3p,
hsa-miR-5683, hsa-miR-5692b, hsa-miR-5692c, hsa-miR-5697, hsa-miR-6083, hsa-miR-616-5p, hsa-miR-6787-3p, hsa-miR-744-5p, hsa-miR-769-5p, hsa-miR-8064, hsa-miR-8485, hsa-miR-877-3p, hsa-miR-9-5p, hsa-miR-92a-3p, hsa-miR-942-5p, hsa-miR-96-5p, hsa-miR-98-3p, hsa-miR-99b-3p
